GBX2 (Homo sapiens): relations recorded in curated interaction databases

GBX2 interacts with CHD4 (BioGRID) [PMID 33961781]; FHL3 (BioGRID) [PMID 33961781]; GBX1 (BioGRID) [PMID 33961781]; TOP3B (BioGRID) [PMID 35748872].